homocystinuria
Homo sapiens, Harmonizome dataset DISEASES Text-mining Gene-Disease Association Evidence Scores

An amino acid metabolic disorder that involves an accumulation of homocysteine in the serum and an increased excretion of homocysteine in the urine. (Human Disease Ontology, DOID_9263)

Set type: disease
Association: gene-disease associations from automated text-mining of biomedical literature
Measurement: association by text-mining

Genes (100):
CBS MMACHC MTHFR MMADHC MTR MAT1A MMUT MMD BHMT MTRR MMAA CTH CLEC3A CLEC2B SUOX CLEC10A CBL F5 FBN1 GNMT HMGCL CBX1 SERPINC1 AHCY PROS1
RPS3A MAT2A ADAMTSL4 GSS FMO3 F7 ACADS TCN2 SERPIND1 ABCD4 PTS EEF1D SCD QDPR IMPDH1 CAT ZNF79 CASD1 OPLAH MST1R HADH CIDEC MMAB XDH TMPRSS13
GGCT ADSL FBN2 PON1 SLC43A2 OTC IMPDH2 FTCD PCCB PIAS1 GPX5 SOD2 GPX4 THBD GPX1 LTBP3 BLVRB CUTA HRG PLG PIAS3 SYT1 LTBP2 THEM5 ASL
ACADVL ETFA PDXK OAT CBLIF APOA1 ALAS1 ASNS DECR1 MRI1 MNT GZMM AKAP13 F2 ALAS2 PMM2 F12 HEXA HACD3 BTD PCCA ABCG8 APOA4 ABCG5 GALNS
